GO term: succinate transmembrane transport
Species: Dictyostelium discoideum
Database: Gene Ontology annotations
Description: The process in which succinate is transported across a membrane.
Identifier: GO:0071422
Synonyms: succinate membrane transport; transmembrane succinate transport
Parent terms: is a succinate transport; is a carboxylic acid transmembrane transport
Aspect: biological process
Evidence codes: IBA biological aspect of ancestor; IEA electronic annotation

Genes annotated directly (2):
- mcfZ (mitochondrial substrate carrier family protein): involved in, IEA
- ucpC (mitochondrial 2-oxoglutarate/malate carrier protein): involved in, IBA
